Kinase: RPS6KC1 (ribosomal protein S6 kinase C1)
Species: Homo sapiens
Database: KEA3, HIPPIE library
Content: binding partners from HIPPIE

Interacting proteins (11):
RPS6KC1, ETS1, TGOLN2, PRDX3, VPS39, PBX2, IQGAP1, HSP90AA1, RNF123, HSP90AB1, SPHK1
